GO term: peptidyl-lysine acetylation
Species: Mus musculus
Database: Gene Ontology annotations
Description: The acetylation of peptidyl-lysine.
Identifier: GO:0018394
Parent terms: is a protein acetylation; is a peptidyl-lysine modification
Child terms with annotated genes: N-terminal peptidyl-lysine acetylation (3); internal peptidyl-lysine acetylation (17)
Aspect: biological process
Evidence codes: IDA direct assay; ISO sequence orthology; ISS sequence or structural similarity

Genes annotated directly (5):
- Sirt1 (sirtuin 1): involved in, ISO
- Ep300 (E1A binding protein p300): involved in, ISO
- Bloc1s1 (biogenesis of lysosomal organelles complex-1, subunit 1): involved in, ISO
- Esco1 (establishment of sister chromatid cohesion N-acetyltransferase 1): involved in, ISS; ISO
- Kat5 (K(lysine) acetyltransferase 5): involved in, IDA PMID:22539723; ISO

Further genes annotated to more specific terms (17):
Atat1, Bag6, Crebbp, Kat2a, Kat2b, Kat7, Kif3a, Nat8, Nat8f1, Nat8f2, Nat8f4, Nat8f5, Por, Shh, Slc39a13, Smc5, Smo
